Organism: Mus musculus
Source: Enrichr library Allen Brain Atlas
Set type: genes expressed above or below the brain average in a brain structure
Resource: http://www.brain-map.org/

Up-regulated or higher (301):
Fance, Cmtm3, Scfd1, Cldn7, Itgb1bp2, Gpr157, Immp2l, ZNF559-ZNF177, Il1b, Golga4, Siah3, Dbp, Abca7, Smurf1, Pde6c, Scn9a, Myh13, Ccna1, Tmem117, Phkg1, Mefv, Naaladl2, Gbe1, Slc18a1, Gpr22,
Nod1, Gfap, Adora3, Asb9, Pms1, C16ORF54, Mfsd1, Fars2, Tmc3, Nr1h3, Hoxc10, Slc10a5, Heatr6, C2ORF82, Shq1, Amn, Fez2, Tbc1d21, Nod2, Il17f, ZNF362, Qrich2, Aspg, Lsm6, Mos,
Kcna7, Vsnl1, Adgre1, Syk, Lama1, Ca1, Gpr108, Atp4a, Tek, Lsp1, Dlx2, Tmco5a, Myo1g, Dkk4, Popdc3, Pilrb1, Kremen2, Cnih3, Zfp511, Msto1, Or4c3, Utf1, Ethe1, Snx8, Ephx3,
Ccr4, Il18rap, Pak2, Gp9, Nudcd2, Ccl28, Kcng1, Htr7, Cdcp2, Hmx1, Il7, Tiprl, Rtkn2, Bcl3, Gsc, Nfe2l2, Dck, Txnrd3, Tap1, Tirap, Gna14, Setbp1, Grap2, Gk2, Arl5b,
Msgn1, Nrg4, Eps8l3, Dpysl4, Samd3, Sema4a, Mcc, Acvr2b, Cdca4, Gpr55, Mall, Kel, Krt28, Axin1, Mettl14, Hycc2, Tigd4, Herc6, Cln8, Pkd1l3, Irf6, Abtb2, Lmo2, Commd1, Aanat,
Apoa5, Dock8, Accs, Chrna10, Alg9, Spata16, Wnt10b, Bfsp1, Rnf152, Asb11, Shroom1, Ahsg, Parvb, Dcn, Ptpn18, Zik1, Ccne2, Tnfrsf11b, Reep6, Slc15a5, Mat1a, Efhd1, Tsc22d4, Acr, Wdr72,
Cenpk, Smyd4, Sycp3, Engase, Wnt8b, Dbh, Wdfy4, Nrf1, Slc6a14, Trdn, Anxa4, Mrpl33, Gdap2, Slc24a1, Gpha2, Khk, Rab32, Ryk, Top2a, CALML5, Tas1r3, Eif4b, C10ORF2, Ptprt, Wfdc2,
Sgcg, Wnt2b, Naalad2, Pcdhb2, Ccdc83, Nxnl2, Pcsk4, Ghrh, Mob3c, Arhgef37, HLA-A, Elof1, Stambpl1, Rpap1, Tsc22d1, Ms4a13, Pdilt, Hrh1, Rnf213, Abcc6, Tnfaip3, Lrriq3, Dnai7, Syt15, Slc22a15,
C5ORF28, Poc1b, Mrps11, Hnf4a, Lrp2, TAS2R16, Trim28, Prss41, Galnt4, Glb1l, Dnmt3a, Mboat1, Tnni3, Skap1, ZNF384, MS4A6A, Rpia, Gsdmd, Gba1, Lrrc69, Or13g1, C20ORF195, Il2rg, Shh, Tyms,
Rgsl1, FAM90A1, Gpx7, Ccr6, Slc11a2, Gjd2, Hoxc6, Acrbp, Srms, Uxt, Gpn3, Strc, Pax9, Erbin, AKR1C3, Slc22a8, Spaca4, Nlrc3, Cops9, Calcr, Taf1d, Ccdc34, Hapln1, Klrg2, Foxr1,
ZNF208, Alms1, Foxl1, C1ORF234, Grin3b, C4ORF51, TAS2R1, Rwdd2b, Cyp1b1, Frem2, Exosc1, Txlng, Epgn, C21ORF91, Prss42, Sit1, Zfp69, C9ORF173, Slc44a3, Rgs19, Zp2, Parp16, Ceacam20, Ccs, Rftn1,
Apobec4, C2cd4a, Krt4, Tfb1m, Pigx, Dhrs1, Ggt1, Pspn, Gfi1, Pstpip1, Lama3, Smpx, Pik3cg, Neu2, Pold1, Tstd1, Fam169a, Kdm2b, Thada, Mmp3, Pcsk9, Slc16a6, Cd79b, Prkab1, Dok4,
Aass

Down-regulated or lower (300):
A3galt2 Aatf Abhd13 Acox1 Acp3 Acsbg1 Actb Adgrl3 Adnp2 Ahctf1 Ahsa1 Ak1 Alcam Amotl2 Anapc16 Ankrd52 Ano1 Ap1g2 Ap3m1 Api5 Aplp2 Arfgap2 Arhgap28 Arhgef5 Arhgef6
Arid4a Arih2 Arl2bp Atat1 Atp1b2 Atp5pd Atp6v0a2 Atp6v1b2 Azi2 Banf1 Banf2 Banp Bgn C17ORF104 C17ORF98 C2ORF57 C6ORF222 C7ORF25 C9ORF152 Ca5a Cabin1 Cbfa2t2 Cbx7 Ccdc28a Cct2
Cd9 Cdc27 Cdca7 Cdk17 Cecr2 Cert1 Chd3 Chrac1 Cirsr Clic1 Clp1 Cnot9 Cntrob Commd7 Cpsf7 Ctsf Cul1 Cul2 Cxcl14 Cyp11a1 Dcaf4 Dctn1 Ddx3x Dgat2 Dhrs7b
Dnajc4 Dner Dnm1 Dop1a Dppa2 Dpy19l3 Drap1 Dtnb Dtx1 Edc4 Efcab5 Eif2ak2 Eif2b1 Epha6 Eps8l2 Ereg Ero1a Esam F13b Fam110c Fam193a Fbxo25 Fbxo4 Fcsk Fermt2
Fgf17 Fuca1 Fundc2 Fxr2 Fxyd7 Fyn Gabra1 Gjc1 Glg1 Gpx8 Gsg1 Hacl2 Hmg20a Hnrnpk Hnrnpu Hsd17b4 Ier3ip1 Iffo2 Ifnar1 Ift38 Imp3 Il1rapl1 Il1rn Ilk Ina
Itgad Itgb7 Itgb8 Itpr1 Itpripl2 Kat2a Katnal1 Kdm4b Kdm5b Kif22 Kirrel3 Klhdc4 Kremen1 Lamb1 Lif Loxl3 Lrrc4b Macroh2a2 Mapk8ip1 Mapk8ip2 Mast3 Mat2a Mat2b Mdh1 Megf10
Mllt1 Mmp10 Mnd1 Mrpl2 Mthfr Myd88 Myt1l Naa35 Ncam2 Ncdn Ncln Ncoa1 Ncoa3 Ndel1 Ndfip1 Ndrg3 Ndufs3 Nell2 Nemp2 Nob1 Nop2 Notch4 Noxa1 Nr2f2 Ntan1
Nucks1 Nup210 Oaf Olig2 P4hb Pank3 Pcdha6 Pck1 Pcmtd2 Pcnx1 Pdss1 Pf4 Pglyrp1 Pgpep1 Pigs Pik3r2 Pla2g4e Pmvk Pnp Ppp2r3a Pramel13 Prpf6 Prss57 Psmc3ip Psmg1
Lars1 Rab3a Rangap1 Rarg Rars2 Rbbp7 Rd3 Rdh10 Retreg2 Rgl1 Rhpn1 Rln1 Rmi1 Rnf141 Rnf215 Rpgr Rpl31 Rps25 Rsbn1 Rtn4 Sack1c Samd14 Samsn1 Scgb3a2 Senp2
SERPINB4 Setdb1 Sap130 Sgms1 Sh2b1 Shc2 Sidt2 Sike1 Slc10a2 Slc15a1 Slc17a9 Slc27a1 Slc71a2 Smap2 Snap25 Sorbs2 Sorl1 Sos1 Spata1 Spats1 Spink1 Spock3 Sqor Srfbp1 Srsf6
Sspn St13 Stx5a Sult1c2 Syngr2 Tapbpl Tbc1d13 Tbc1d20 Tdrkh Tef Tex9 Tfap2c Tfap2d Thrap3 Thsd1 Tjp2 Tm2d3 Tmem108 Tmem245 Tmem68 Tmprss4 Tnfsf13 Tpsg1 Trappc9 Trmt2a
Tsku Tubgcp5 Ubl3 Ubl4b Ubp1 Unc93a Usp4 Vgll2 Vps26b Vrk1 Vtn Whr1 Wrnip1 Wtip Xrcc2 Ythdf3 Ywhae Zdhhc7 Zfp12 Zfp239 Zfp664 Zfyve16 ZNF334 ZNF416 Zpld1

Set: r8 part of lateral reticular nucleus
